# congenital myasthenic syndrome 12

Organism: Saccharomyces cerevisiae S288C
Source: Alliance of Genome Resources disease annotations
Evidence codes: IEA electronic annotation

A congenital myasthenic syndrome characterized by autosomal recessive inheritance of onset of proximal muscle weakness in the first decade that generally responds well to acetylcholinesterase inhibitor treatment that has material basis in homozygous or compound heterozygous mutation in the GFPT1 gene on chromosome 2p13.

Associated genes (3):
- GFA1 (glutamine--fructose-6-phosphate transaminase (isomerizing) GFA1): implicated via orthology, IEA based on GFPT1 (Hsa), Gfpt1 (Mmu)
- YMR084W (putative glutamine--fructose-6-phosphate transaminase): implicated via orthology, IEA based on GFPT1 (Hsa), Gfpt1 (Mmu)
- YMR085W (uncharacterized protein): implicated via orthology, IEA based on GFPT1 (Hsa), Gfpt1 (Mmu)

Identifier: DOID:0110660
Synonyms: CMS12; CMSTA1; congenital myasthenia 12 with tubular aggregates; Myasthenic Syndrome, Congenital, with Tubular Aggregates 1
Parent terms: is a autosomal recessive disease; is a congenital myasthenic syndrome
